Set: CHEMBL332826 TTD 00004878
Species: Homo sapiens
Database: Enrichr library DSigDB
Set type: genes related to a drug: targets, kinase assay hits, perturbation signatures and literature links
Resource: http://tanlab.ucdenver.edu/DSigDB/DSigDBv1.0/

Genes (38):
AHR ALOX15 BRCA1 CASP6 CBX1 CRHBP CRHR2 CTDSP1 DAGLB DNMT1 DRD3 FEN1 HCRTR1 HPGD HSD17B10 IDH1 KAT2A KCNQ1 KDM4A KDM4E MAPK1 MAPT MMP14 NFE2L2 PADI4
PAFAH1B3 PIN1 PLA2G7 PLK1 POLH POLI POLK PRMT1 RECQL RNASEH1 TRA USP1 VDR
